# Basal cell carcinoma

Organism: Homo sapiens
Source: Enrichr library DisGeNET
Set type: genes associated with a disease
Resource: https://www.disgenet.org

Genes (106):
- LATS1 (large tumor suppressor kinase 1)
- HERC2 (HECT and RLD domain containing E3 ubiquitin protein ligase 2)
- BAP1 (BRCA1 associated deubiquitinase 1)
- KRT19 (keratin 19)
- SOX9 (SRY-box transcription factor 9)
- CCL5 (C-C motif chemokine ligand 5)
- TP63 (tumor protein p63)
- SUFU (SUFU negative regulator of hedgehog signaling)
- CXCL12 (C-X-C motif chemokine ligand 12)
- POLH (DNA polymerase eta)
- KRT15 (keratin 15)
- KEAP1 (kelch like ECH associated protein 1)
- STAT3 (signal transducer and activator of transcription 3)
- KRAS (KRas proto-oncogene, GTPase)
- HLA-B (major histocompatibility complex, class I, B)
- LINC-PINT (long independently transcribed non-coding RNA, p53 induced transcript)
- MLH1 (mutL homolog 1)
- RGS22 (regulator of G protein signaling 22)
- FOXP3 (forkhead box P3)
- GLI1 (GLI family zinc finger 1)
- PMS2 (PMS1 homolog 2, mismatch repair system component)
- PADI6 (peptidyl arginine deiminase 6)
- ING1 (inhibitor of growth family member 1)
- ERCC3 (ERCC excision repair 3, TFIIH core complex helicase subunit)
- RB1 (RB transcriptional corepressor 1)
- CFLAR (CASP8 and FADD like apoptosis regulator)
- MSH3 (mutS homolog 3)
- PTCH1 (patched 1)
- NDUFA1 (NADH:ubiquinone oxidoreductase subunit A1)
- STAT5B (signal transducer and activator of transcription 5B)
- PRKCA (protein kinase C alpha)
- MYCN (MYCN proto-oncogene, bHLH transcription factor)
- CASP8 (caspase 8)
- KRT5 (keratin 5)
- RASA1 (RAS p21 protein activator 1)
- ERCC4 (ERCC excision repair 4, endonuclease catalytic subunit)
- PTGS2 (prostaglandin-endoperoxide synthase 2)
- WNT10A (Wnt family member 10A)
- NRAS (NRAS proto-oncogene, GTPase)
- FBXW7 (F-box and WD repeat domain containing 7)
- CXCL8 (C-X-C motif chemokine ligand 8)
- LPP (LIM domain containing preferred translocation partner in lipoma)
- MUC1 (mucin 1, cell surface associated)
- ERCC5 (ERCC excision repair 5, endonuclease)
- KRT17 (keratin 17)
- MC1R (melanocortin 1 receptor)
- CASC15 (cancer susceptibility 15)
- TYR (tyrosinase)
- HRAS (HRas proto-oncogene, GTPase)
- LGR5 (leucine rich repeat containing G protein-coupled receptor 5)
- CDKN2A (cyclin dependent kinase inhibitor 2A)
- BMP2 (bone morphogenetic protein 2)
- RALY (RALY heterogeneous nuclear ribonucleoprotein)
- EDN1 (endothelin 1)
- BMP4 (bone morphogenetic protein 4)
- TP53 (tumor protein p53)
- DDB2 (damage specific DNA binding protein 2)
- ZNF365 (zinc finger protein 365)
- LMNA (lamin A/C)
- WHR1 (winged helix repair factor 1)
- LGALS7 (galectin 7)
- PALB2 (partner and localizer of BRCA2)
- CLPTM1L (CLPTM1 like)
- XRCC3 (X-ray repair cross complementing 3)
- TERT (telomerase reverse transcriptase)
- SMO (smoothened, frizzled class receptor)
- IRF4 (interferon regulatory factor 4)
- ITGAV (integrin subunit alpha V)
- EGFR (epidermal growth factor receptor)
- DICER1 (dicer 1, ribonuclease III)
- VEGFA (vascular endothelial growth factor A)
- TYMP (thymidine phosphorylase)
- GLI2 (GLI family zinc finger 2)
- IGF1R (insulin like growth factor 1 receptor)
- TGFB1 (transforming growth factor beta 1)
- CDKN2B-AS1 (CDKN2B and CDKN2A antisense cis and trans regulatory RNA 1)
- PPP6C (protein phosphatase 6 catalytic subunit)
- TMC6 (transmembrane channel like 6)
- PTPN14 (protein tyrosine phosphatase non-receptor type 14)
- PIK3CA (phosphatidylinositol-4,5-bisphosphate 3-kinase catalytic subunit alpha)
- IL6 (interleukin 6)
- PLAGL1 (PLAG1 like zinc finger 1)
- ERBB2 (erb-b2 receptor tyrosine kinase 2)
- S100A6 (S100 calcium binding protein A6)
- XPC (XPC complex subunit, DNA damage recognition and repair factor)
- ASIP (agouti signaling protein)
- RECQL4 (RecQ like helicase 4)
- TNS3 (tensin 3)
- PTCH2 (patched 2)
- ATF2 (activating transcription factor 2)
- TMC8 (transmembrane channel like 8)
- TNF (tumor necrosis factor)
- TGFBR2 (transforming growth factor beta receptor 2)
- FOXP1 (forkhead box P1)
- SLC45A2 (solute carrier family 45 member 2)
- GREM1 (gremlin 1, DAN family BMP antagonist)
- MCL1 (MCL1 apoptosis regulator, BCL2 family member)
- MSH2 (mutS homolog 2)
- WNT1 (Wnt family member 1)
- TGM3 (transglutaminase 3)
- ERCC2 (ERCC excision repair 2, TFIIH core complex helicase subunit)
- FLACC1 (flagellum associated containing coiled-coil domains 1)
- MSH6 (mutS homolog 6)
- XPA (XPA, DNA damage recognition and repair factor)
- RUNX3 (RUNX family transcription factor 3)
- RCC2 (regulator of chromosome condensation 2)
